# Osbpl8

Organism: Mus musculus
Source: miEAA, miRTarBase mature

microRNAs (20):
- mmu-miR-10a-5p
- mmu-miR-10b-5p
- mmu-miR-1194
- mmu-miR-1195
- mmu-miR-1199-5p
- mmu-miR-139-5p
- mmu-miR-149-5p
- mmu-miR-15a-5p
- mmu-miR-1912-3p
- mmu-miR-26a-5p
- mmu-miR-298-5p
- mmu-miR-3089-5p
- mmu-miR-324-3p
- mmu-miR-339-5p
- mmu-miR-425-5p
- mmu-miR-5135
- mmu-miR-665-3p
- mmu-miR-706
- mmu-miR-709
- mmu-miR-876-5p
